GOBP_FC_GAMMA_RECEPTOR_SIGNALING_PATHWAY
Mus musculus, MSigDB 2026.2.Mm, GO biological process

Fc-gamma receptor signaling pathway

Exact source: GO:0038094

Members (17):
- Clec4d (C-type lectin domain family 4, member d)
- Fcgr4 (Fc receptor, IgG, low affinity IV)
- Nos2 (nitric oxide synthase 2, inducible)
- Clec4e (C-type lectin domain family 4, member e)
- Siglech (sialic acid binding Ig-like lectin H)
- Lck (lck proto-oncogene, Src family tyrosine kinase)
- Appl2 (adaptor protein, phosphotyrosine interaction, PH domain and leucine zipper containing 2)
- Fcgr3 (Fc receptor, IgG, low affinity III)
- Fcer1g (Fc receptor, IgE, high affinity I, gamma polypeptide)
- Oscar (osteoclast associated receptor)
- Fcgr2b (Fc receptor, IgG, low affinity IIb)
- Fcer2a (Fc receptor, IgE, low affinity II, alpha polypeptide)
- Fcgr1 (Fc receptor, IgG, high affinity I)
- Appl1 (adaptor protein, phosphotyrosine interaction, PH domain and leucine zipper containing 1)
- Ifng (interferon gamma)
- Cd247 (CD247 antigen)
- Myo1g (myosin IG)
